microRNA: cfa-miR-8863
Species: Canis lupus familiaris
Database: miRDB v6.0
Method: targets predicted by MirTarget, scored from 50 to 100; a score above 80 is most likely real

Predicted targets, score 80 to 90 (17):
- EAF1 (ELL associated factor 1)
- SMOC1 (SPARC related modular calcium binding 1)
- DISP2 (dispatched RND transporter family member 2)
- SERAC1 (serine active site containing 1)
- ATXN7 (ataxin 7)
- USP37 (ubiquitin specific peptidase 37)
- KMT5B (lysine methyltransferase 5B)
- ANO6 (anoctamin 6)
- VPS39 (VPS39 subunit of HOPS complex)
- CMC2 (C-X9-C motif containing 2)
- TCF20 (transcription factor 20)
- LARP1 (La ribonucleoprotein 1, translational regulator)
- CDH1 (cadherin 1)
- STARD8 (StAR related lipid transfer domain containing 8)
- GIGYF2 (GRB10 interacting GYF protein 2)
- FBXO28 (F-box protein 28)
- BCL6B (BCL6B transcription repressor)

Predicted targets, score 90 to 100 (10):
- ACKR2 (atypical chemokine receptor 2)
- ALPK3 (alpha kinase 3)
- AMMECR1L (AMMECR1 like)
- ATG10 (autophagy related 10)
- IRGQ (immunity related GTPase Q)
- KRT33B (keratin 33B)
- LPIN3 (lipin 3)
- NINJ2 (ninjurin 2)
- SAMD4B (sterile alpha motif domain containing 4B)
- ZNF280D (zinc finger protein 280D)

Transcript models since retired from RefSeq, score 80 or more (54):
XM_005615532, XM_005615533, XM_005615534, XM_005615535, XM_005617199, XM_005618158, XM_005623069, XM_005631149, XM_005634315, XM_005634316, XM_005634933, XM_005635857, XM_005635858, XM_005639585, XM_005639913, XM_005641435, XM_005641438, XM_014106668, XM_014106669, XM_014106921, XM_014107308, XM_014107742, XM_014108646, XM_014109180, XM_014109181,
XM_014109459, XM_014110894, XM_014110895, XM_014110896, XM_014110897, XM_014112242, XM_014112837, XM_014112854, XM_014112855, XM_014112856, XM_014112865, XM_014112869, XM_014112871, XM_014113519, XM_014113520, XM_014113994, XM_014114121, XM_014115412, XM_014121158, XM_014121159, XM_014122144, XM_014122145, XM_014122146, XM_532271, XM_543876,
XM_545643, XM_547575, XM_846431, XM_852361
